PMC10363146-41598 2023 38681 MOESM1 ESM.pdf-433-FOXC2 FOXC2
Homo sapiens, Enrichr library Rummagene transcription factors

Study: PMC10363146
Set type: gene sets mined from supplementary tables of open-access papers
Resource: https://rummagene.com/

Genes (25):
- GPR3 (G protein-coupled receptor 3)
- NEMP2 (nuclear envelope integral membrane protein 2)
- PTPN12 (protein tyrosine phosphatase non-receptor type 12)
- SCARB1 (scavenger receptor class B member 1)
- SLC16A1 (solute carrier family 16 member 1)
- ARAP3 (ArfGAP with RhoGAP domain, ankyrin repeat and PH domain 3)
- MSH6 (mutS homolog 6)
- GEMIN4 (gem nuclear organelle associated protein 4)
- BARX2 (BARX homeobox 2)
- COL25A1 (collagen type XXV alpha 1 chain)
- KCTD20 (potassium channel tetramerization domain containing 20)
- PNO1 (partner of NOB1 homolog)
- NAF1 (nuclear assembly factor 1 ribonucleoprotein)
- TNFRSF4 (TNF receptor superfamily member 4)
- RSL1D1 (ribosomal L1 domain containing 1)
- PIEZO1 (piezo type mechanosensitive ion channel component 1 (Er blood group))
- PCBP1 (poly(rC) binding protein 1)
- CGAS (cyclic GMP-AMP synthase)
- KPNB1 (karyopherin subunit beta 1)
- MPI (mannose phosphate isomerase)
- BNIP3L (BCL2 interacting protein 3 like)
- FDPS (farnesyl diphosphate synthase)
- TIPE1 (TNF alpha induced protein 8 like 1)
- EGLN3 (egl-9 family hypoxia inducible factor 3)
- GRK5 (G protein-coupled receptor kinase 5)
